PTPRG (Homo sapiens): relations recorded in curated interaction databases

PTPRG interacts with ACBD7 (IntAct/BioGRID) [PMID 28514442]; ADD2 (IntAct/BioGRID) [PMID 27880917]; ALK (IntAct) [PMID 19167335]; ANPEP (BioGRID) [PMID 34709727]; APP (BIND); ARF6 (BioGRID) [PMID 34079125]; ARMC12 (BioGRID) [PMID 33961781]; ATF2 (BIND) [PMID 15546613]; C11orf52 (BioGRID) [PMID 34079125]; CASKIN2 (IntAct/BioGRID) [PMID 27880917]; CAV1 (BioGRID) [PMID 34079125]; CBL (IntAct) [PMID 19167335]; CCNL2 (IntAct/BioGRID) [PMID 26186194, 28514442, 33961781]; CDC42BPB (IntAct/BioGRID) [PMID 27880917]; CDH1 (BioGRID) [PMID 21126580]; CDH2 (IntAct) [PMID 19167335]; CDK2AP1 (BioGRID) [PMID 33961781]; CEBPA (BIND) [PMID 15588942]; CEBPD (BIND) [PMID 15588942]; CEBPE (BIND) [PMID 15588942]; CEP89 (IntAct/BioGRID) [PMID 27880917]; CERS2 (BioGRID) [PMID 33961781]; CFH (BioGRID) [PMID 34943047]; CFTR (IntAct) [PMID 36012204]; CLCC1 (IntAct/BioGRID) [PMID 28514442].
PTPRG interacts with CLNS1A (IntAct/BioGRID) [PMID 27880917]; CREBBP (BIND) [PMID 15619633]; CSF3 (BioGRID) [PMID 33961781]; CSK (IntAct) [PMID 19167335]; CTNNB1 (IntAct) [PMID 19167335, 21112398]; DEFB104A (IntAct/BioGRID) [PMID 28514442]; DEFB104B (IntAct/BioGRID) [PMID 28514442]; DIRAS3 (BioGRID) [PMID 34079125]; DLG4 (BioGRID/HPRD) [PMID 10521598]; DNMT1 (BIND) [PMID 15688037]; DNMT3A (BIND) [PMID 15688037]; DNMT3B (BIND) [PMID 15688037]; DPP4 (BioGRID) [PMID 34709727]; DUS4L (IntAct/BioGRID) [PMID 28514442, 33961781]; DUSP22 (IntAct/BioGRID) [PMID 28514442, 33961781]; DUSP23 (IntAct/BioGRID) [PMID 28514442]; DUSP26 (IntAct/BioGRID) [PMID 27880917]; E2F1 (BIND) [PMID 10766737, 11799067]; E2F2 (BIND) [PMID 10766737]; E2F3 (BIND) [PMID 10766737]; E2F4 (BIND) [PMID 10766737, 11799067, 15525513, 15782160]; EGFR (IntAct) [PMID 25970784, 31980649]; ELP3 (BIND) [PMID 15616580]; EPOR (IntAct) [PMID 19167335]; ERBB2 (IntAct) [PMID 19167335].
PTPRG interacts with FARP1 (IntAct/BioGRID) [PMID 27880917]; FBXO2 (BioGRID) [PMID 33961781]; FCHO2 (IntAct/BioGRID) [PMID 27880917]; FCN1 (IntAct/BioGRID) [PMID 26186194, 28514442, 33961781]; FYTTD1 (IntAct/BioGRID) [PMID 26186194, 28514442, 33961781]; GAB1 (IntAct) [PMID 19167335]; GJA1 (BioGRID) [PMID 34079125]; GJB7 (IntAct/BioGRID) [PMID 28514442, 33961781]; GPRIN1 (IntAct/BioGRID) [PMID 27880917]; GRIN2B (IntAct) [PMID 19167335]; H3-4 (BIND) [PMID 15619633, 16025112]; H4C1 (BIND) [PMID 15688037]; H4C11 (BIND) [PMID 15688037]; H4C12 (BIND) [PMID 15688037]; H4C13 (BIND) [PMID 15688037]; H4C14 (BIND) [PMID 15688037]; H4C15 (BIND) [PMID 15688037]; H4C16 (BIND) [PMID 15688037]; H4C2 (BIND) [PMID 15688037]; H4C3 (BIND) [PMID 15688037]; H4C4 (BIND) [PMID 15688037]; H4C5 (BIND) [PMID 15688037]; H4C6 (BIND) [PMID 15688037]; H4C8 (BIND) [PMID 15688037]; H4C9 (BIND) [PMID 15688037].
PTPRG interacts with HDAC1 (BIND) [PMID 15619633, 15688037]; HDAC2 (BIND) [PMID 15619633]; HDAC3 (BIND) [PMID 15619633]; HDAC4 (BIND) [PMID 15619633]; HDAC5 (BIND) [PMID 15619633]; HES1 (BIND) [PMID 15546612]; HNF4A (BIND) [PMID 14988562]; HNRNPL (BioGRID) [PMID 28611215]; HSPA12A (IntAct/BioGRID) [PMID 27880917]; IER3IP1 (IntAct/BioGRID) [PMID 28514442]; INSR (IntAct) [PMID 19167335]; ISG20 (IntAct/BioGRID) [PMID 28514442, 33961781]; JUN (BIND) [PMID 15546613]; KAT2B (BIND) [PMID 15616580]; KCNK3 (IntAct) [PMID 36012204]; KRAS (BioGRID) [PMID 34079125]; KRT25 (BIND) [PMID 15546612]; LAMP1 (BioGRID) [PMID 34079125]; LAMP2 (BioGRID) [PMID 34079125]; LAMP3 (BioGRID) [PMID 34079125]; LAMTOR1 (BioGRID) [PMID 34079125]; LCK (IntAct) [PMID 19167335]; LGALS1 (BioGRID) [PMID 33961781]; LGALS3 (BioGRID) [PMID 33961781]; LGALS8 (IntAct/BioGRID) [PMID 26186194, 28514442, 33961781].
PTPRG interacts with LGALS9 (BioGRID) [PMID 33961781]; LMAN1 (BioGRID) [PMID 34079125]; LYN (BioGRID) [PMID 34079125]; MAPK3 (IntAct) [PMID 19167335]; MARCKS (BioGRID) [PMID 34079125]; MECP2 (BIND) [PMID 14633992]; MED21 (IntAct/BioGRID) [PMID 28514442, 33961781]; MET (IntAct) [PMID 19167335]; NCSTN (IntAct/BioGRID) [PMID 28514442]; NF2 (IntAct/BioGRID) [PMID 27880917]; NIBAN2 (IntAct/BioGRID) [PMID 27880917]; NPB (IntAct/BioGRID) [PMID 28514442]; NRAS (BioGRID) [PMID 30639242]; NSF (IntAct) [PMID 19167335]; NTRK1 (IntAct) [PMID 19167335]; OCLN (BioGRID) [PMID 34079125]; PACS1 (IntAct/BioGRID) [PMID 27173435]; PALM (IntAct/BioGRID) [PMID 27880917]; PARD3 (BioGRID) [PMID 34079125]; PCDHGC3 (IntAct/BioGRID) [PMID 28514442, 33961781]; PCGF3 (BioGRID) [PMID 33961781]; PDGFRB (IntAct) [PMID 19167335]; PDPK1 (IntAct) [PMID 19167335]; PIAS2 (BIND) [PMID 15580267]; PKD1 (BioGRID) [PMID 21126580].
PTPRG interacts with PKD2 (BioGRID) [PMID 21126580]; PKHD1 (BioGRID) [PMID 34079125]; POLR2A (BIND) [PMID 15546612]; PSD3 (IntAct/BioGRID) [PMID 27880917]; PTPRA (BioGRID) [PMID 23532252]; PTPRB (IntAct/BioGRID) [PMID 27880917]; PXN (IntAct) [PMID 19167335]; RAB2A (BioGRID) [PMID 34079125]; RAB35 (BioGRID) [PMID 34079125]; RAC1 (BioGRID) [PMID 31871319]; RBL2 (BIND) [PMID 15525513]; RBPJ (BIND) [PMID 15546612]; REST (BIND) [PMID 15035981]; RHOA (BioGRID) [PMID 31871319]; RHOB (BioGRID) [PMID 31871319, 34079125]; RHOF (BioGRID) [PMID 31871319]; RHOH (BioGRID) [PMID 31871319]; RHOQ (BioGRID) [PMID 31871319]; RHOU (BioGRID) [PMID 31871319]; RND1 (BioGRID) [PMID 31871319]; RND2 (BioGRID) [PMID 31871319]; RND3 (BioGRID) [PMID 31871319]; RPS15 (IntAct/BioGRID) [PMID 27880917]; SCGB2A2 (IntAct/BioGRID) [PMID 28514442]; SDC1 (IntAct/BioGRID) [PMID 28514442, 33961781].
PTPRG interacts with SEC24A (IntAct/BioGRID) [PMID 27880917]; SERPINA12 (IntAct/BioGRID) [PMID 28514442, 33961781]; SLC39A10 (IntAct/BioGRID) [PMID 27880917]; SMARCA4 (BIND) [PMID 15035981, 15616580]; SMARCA5 (BIND) [PMID 15616580]; SMARCC2 (BIND) [PMID 15035981]; SP1 (BIND) [PMID 15619633]; SP3 (BIND) [PMID 15619633]; SUPT16H (BIND) [PMID 15546612]; TEC (IntAct) [PMID 19167335]; TEK (IntAct) [PMID 19167335]; TIE1 (IntAct) [PMID 19167335]; TMEM185A (IntAct/BioGRID) [PMID 26186194, 28514442, 33961781]; TMPRSS11B (BioGRID) [PMID 34709727]; TRIM67 (BioGRID) [PMID 36215168]; VIM (IntAct/BioGRID) [PMID 30021884]; VIRMA (BioGRID) [PMID 29507755]; WAS (IntAct) [PMID 19167335]; ZNF517 (IntAct/BioGRID) [PMID 28514442].